pollen-stigma interaction
Arabidopsis thaliana, Gene Ontology annotations

The interactions (or cell to cell communication) that occur between the pollen grain (male gametophyte) and the stigmatic tissues of the female sporophyte after the pollen reaches the stigmatic papillae.

Identifier: GO:0140301
Parent terms: is a pollen-pistil interaction
Aspect: biological process
Evidence codes: IBA biological aspect of ancestor; IGI genetic interaction; IMP mutant phenotype

Genes annotated directly (8):
- AT1G28400 (GATA zinc finger protein): involved in, IBA
- AT2G16535 (maternally expressed family protein): acts upstream of or within, IGI with AT2G16535, AT2G29790, AT5G61605 PMID:27596924
- AT2G29790 (maternally expressed family protein): acts upstream of or within, IGI with AT2G16535, AT2G29790, AT5G61605 PMID:27596924
- AT2G33850 (E6-like protein): involved in, IMP PMID:31069543; IBA
- AT5G11400 (Protein kinase superfamily protein): acts upstream of or within, IGI with AT5G11410 PMID:31829135
- AT5G11410 (Protein kinase superfamily protein): acts upstream of or within, IGI with AT5G11400 PMID:31829135
- AT5G61605 (EMBRYO SURROUNDING FACTOR-like protein): acts upstream of or within, IGI with AT2G16535, AT2G29790, AT5G61605 PMID:27596924
- RGTB1 (RAB geranylgeranyl transferase beta subunit 1): acts upstream of or within, IMP PMID:34360673
